# lipid oxidation

Organism: Homo sapiens
Source: Gene Ontology annotations
Aspect: biological process
Evidence codes: IBA biological aspect of ancestor; IDA direct assay; IEA electronic annotation

The removal of one or more electrons from a lipid, with or without the concomitant removal of a proton or protons, by reaction with an electron-accepting substance, by addition of oxygen or by removal of hydrogen.

Genes annotated directly (2):
- ALOXE3 (arachidonate epidermal lipoxygenase 3): involved in, IEA
- PLA2G7 (phospholipase A2 group VII): involved in, IDA (part of low-density lipoprotein particle remodeling) PMID:8624782

Genes annotated directly: involved in, IEA; IBA (5):
ALOX5, ALOX12B, ALOX12, ALOX15, ALOX15B

Further genes annotated to more specific terms (77):
ABCD1 ABCD2 ABCD3 ABCD4 ACAA1 ACAA2 ACACB ACAD10 ACAD11 ACADL ACADM ACADS ACADVL ACAT1 ACOT8 ACOX1 ACOX2 ACOX3 ACOXL ACSM1 ADH4 ADH5 ADH7 ADIPOQ ADIPOR1
ADIPOR2 AMACR AUH BDH2 C1QTNF9 C1QTNF9B CPT1A CPT1B CPT2 CRAT CROT CYGB CYP4B1 CYP4F2 CYP4F3 CYP4V2 DECR1 DECR2 ECH1 ECHDC1 ECHDC2 ECHS1 ECI1 ECI2 EHHADH
ETFA ETFB ETFDH GCDH HACL1 HACL2 HADH HADHA HADHB HAO1 HAO2 HSD17B10 HSD17B4 IVD MCAT MLYCD MTLN PEX13 PEX2 PHYH POR PPARD PPARGC1A SAMD1 SCP2
SLC25A17 SLC27A2

Identifier: GO:0034440
Parent terms: is a lipid modification
Child terms with annotated genes: fatty acid oxidation (78); lipoprotein lipid oxidation (1)
